Gene list: Sertoli cell-only syndrome
Species: Homo sapiens
Database: Enrichr library Rare Diseases AutoRIF Gene Lists
Set type: genes associated with a disease
Resource: https://amp.pharm.mssm.edu/geneshot/

Genes (324):
SOS1, FBXO32, FSHR, GDNF, RAD50, IL18, ACVR2B, COL4A5, FANCM, PGK2, NDRG2, PTH, ASL, FOXA1, GCA, DAZ4, APC, AMH, NANOG, RHOB, HGS, INHBB, NES, BRDT, PCNA,
ALDH1A1, PRPS2, TNP1, PIWIL4, TSPY1, BRD4, GLI1, KLHL27, CCR1, CUL4B, DCAF12L1, DICER1, HSD17B3, MLANA, FGF2, PTPN11, CCRL2, GATA4, DRC4, ING2, TSC22D3, WT1, GJA1, AVEN, CLDN11,
SPATA2, TRH, CTNNB1, HNRNPL, TEX101, FOXA3, OSCP1, TNF, LGALS3, CDY1, SYCP3, LIF, PTEN, NUPR1, CGA, CCND1, REC8, SIN3A, COL4A4, GLI3, CEL, DDT, FABP5, MLH3, MTOR,
HORMAD1, POLE, MSN, BSG, KHDRBS1, CRH, ID1, MYC, EIF4G3, KCNQ1, PABPC3, CFTR, MKI67, CXCR4, SP8, SHBG, GAPDH, DMC1, EGF, HSFY1, GJB1, AKAP4, ACVR1B, SMAD1, SOD1,
CD99, BRCA2, AVP, NR0B1, ACVR1C, DAZ2, SPR, BPY2, POU5F1, PIWIL1, TDRD3, INHA, STS, PALM, ACVRL1, OVOL1, TSC1, CEACAM5, LHB, CDKN2A, GATA2, CDC25A, ECM1, SMO, CCNB1,
HSPA4L, ACR, SPATA16, CDKN1B, CCNE1, PRL, CYP2R1, PLK4, PIWIL3, CASP7, SPATA22, MLN, POR, STK11, SELE, SOX10, SPATA17, KARS1, DROSHA, OVOL2, MCL1, TDRD1, STRA8, RBMX2, PTGS2,
POMC, KIT, RNF212, OSR1, GNAS, MND1, FAS, PROX2, HSPA2, TMEM95, LBR, AGA, SACS, DDR2, TCF3, RIOX2, SEMG1, SKP2, DDR1, M1AP, PRDX1, OSM, LRRC8A, GLI2, FGF9,
UTY, KDM3A, CASP3, CHIA, XKRY, ETV5, SPMIP6, LRWD1, TP53, SPO11, PROX1, PTCH1, PGAM1, RHO, MAL, SOX2, COL4A3, SRD5A2, CNBP, CASP6, MLH1, CXCL12, EIF1AY, DAZ3, GAPDHS,
CD1D, CYP19A1, REN, CD4, CYP1A1, CYP11A1, SYCP1, ACE, ARC, CYP17A1, DMRT1, ID3, OAT, SRI, RAD51, TSC2, CYP2E1, CDY2A, DDX3X, SMCP, COMT, LHCGR, KDM5D, HSD3B2, DBP,
ID2, BMP4, UCHL1, PABPC1L, BMPR2, XCL1, PHF7, FHL5, SMAD5, ODF1, SEPTIN12, BOLL, TM9SF2, DDX3Y, ALDH1A2, SPATA12, USP9Y, PMS2, KCNE1, NODAL, CREM, NOS3, INSL3, STK39, SOX9,
ALK, RBMY1A1, PIWIL2, SCT, KLF4, RPS4Y2, ESR1, STAR, POLD1, IL1B, TG, EGFR, GSC, GGPS1, FOXJ3, DAZ1, PRY, BIRC5, C2, FANCA, ESR2, LGALS1, HDAC1, DKKL1, PIP,
FSHB, ODF2, SRR, PRM2, CYP1B1, CCNA1, CD68, CASP1, GJB2, DDX4, GHRH, STAG3, ESX1, CDK2, TGM4, PRM1, PABPC1, MTA1, CASP8, BRD2, TAT, SRY, CCK, SERPINE1, MRE11,
NXF2, TGFB1, PPP1CC, SMAD2, CCL3, RHEB, NPHS2, BRD3, RBM15, USP26, GGN, MSH5, HENMT1, MAGEA4, MRI1, KNL1, BRCA1, DAZL, PTER, CECR2, KATNB1, TUB, ALDH1A3, MSH4
